GO term: fatty acid beta-oxidation using acyl-CoA dehydrogenase
Species: Saccharomyces cerevisiae S288C
Database: Gene Ontology annotations
Description: A fatty acid beta-oxidation pathway in which the initial step of each oxidation cycle, which converts an acyl-CoA to a trans-2-enoyl-CoA, is catalyzed by acyl-CoA dehydrogenase; the electrons removed by oxidation pass through the respiratory chain to oxygen and leave H2O as the product. Fatty acid beta-oxidation begins with the addition of coenzyme A to a fatty acid, and ends when only two or three carbons remain (as acetyl-CoA or propionyl-CoA respectively).
Identifier: GO:0033539
Parent terms: is a fatty acid beta-oxidation
Aspect: biological process
Evidence codes: IBA biological aspect of ancestor

Genes annotated directly (2):
- AIM45 (Aim45p): involved in, IBA
- CIR1 (Cir1p): involved in, IBA
